PMC4471824-mmc4.xlsx-Up-Downregulated Genes-Unnamed 6
Homo sapiens, Enrichr library Rummagene signatures

Study: PMC4471824
Set type: gene sets mined from supplementary tables of open-access papers
Resource: https://rummagene.com/

Labelled up (33):
ACTN3, APCDD1, CRYAB, CXCR4, DAPL1, DHRS11, ECM2, EOMES, EPB42, FOXF1, HAO2, HHATL, HMCN1, INSM1, LAMA2, LAMA4, PDE1A, PNMA2, PTPRZ1, RARRES1, RFX4, SDR16C5, SLC1A2, SLC22A7, SLC4A1,
SLCO2A1, SYT13, TAGLN, THBS1, TNNC1, VCAM1, VGLL3, ZEB1
